GO term: T-tubule organization
Species: Sus scrofa
Database: Gene Ontology annotations
Description: A process that is carried out at the cellular level that results in the assembly, arrangement of constituent parts, or disassembly of the T-tubule. A T-tubule is an invagination of the plasma membrane of a muscle cell that extends inward from the cell surface around each myofibril.
Identifier: GO:0033292
Synonyms: T-tubule organisation; transverse tubule organization
Parent terms: is a membrane organization; part of plasma membrane organization; part of muscle cell development
Aspect: biological process
Evidence codes: IBA biological aspect of ancestor; IEA electronic annotation

Genes annotated directly (3):
- BIN1 (bridging integrator 1): involved in, IEA
- DYSF (dysferlin): involved in, IBA
- FER1L5 (fer-1 like family member 5): involved in, IBA
